protein-pyridoxal-5-phosphate linkage via peptidyl-N6-pyridoxal phosphate-L-lysine
Bos taurus, Gene Ontology annotations

The modification of peptidyl-lysine to form N6-pyridoxal phosphate-L-lysine.

Identifier: GO:0018272
Parent terms: is a peptidyl-lysine modification; is a protein-pyridoxal-5-phosphate linkage
Aspect: biological process
Evidence codes: ISS sequence or structural similarity

Genes annotated directly (1):
- CTH (cystathionine gamma-lyase): involved in, ISS
